Organism: Mus musculus
Source: MSigDB 2026.2.Mm, GO biological process

Members (33):
Ppargc1a Hif1a Wdr5 Stk11 Dgat2 Prkaca Kat2b Pfkfb1 Prkag3 Creb1 Foxo1 Arpp19 Supt20 Ptpn2 Prkag1 Tox4 Hnf4a Ppara Nnmt Kat2a Gcg Gpt Oprm1 Cry1 Ppp4r3a
Sirt6 Ctdspl2 Sirt7 Sirt1 Tcf7l2 Ddb1 Ppp4r3b Prkag2

Set: GOBP_POSITIVE_REGULATION_OF_GLUCONEOGENESIS
positive regulation of gluconeogenesis
Exact source: GO:0045722
